# PEMBROLIZUMAB

Organism: Homo sapiens
Source: DGIdb

Targets (34):
- ALK (ALK receptor tyrosine kinase): FDA, JAX-CKB, PharmGKB
- ARID1A (AT-rich interaction domain 1A): CIViC, JAX-CKB
- B2M (beta-2-microglobulin): CIViC, JAX-CKB
- BRAF (B-Raf proto-oncogene, serine/threonine kinase): FDA, JAX-CKB, PharmGKB
- CD274 (CD274 molecule): CGI, CIViC, FDA, JAX-CKB, PharmGKB
- CDK12 (cyclin dependent kinase 12): OncoKB
- EGFR (epidermal growth factor receptor): FDA, PharmGKB
- ERBB2 (erb-b2 receptor tyrosine kinase 2): CIViC, PharmGKB
- FBXW7 (F-box and WD repeat domain containing 7): JAX-CKB
- HLA-DRA (major histocompatibility complex, class II, DR alpha): CIViC
- IDH1 (isocitrate dehydrogenase (NADP(+)) 1): JAX-CKB
- JAK1 (Janus kinase 1): CIViC, COSMIC, JAX-CKB
- JAK2 (Janus kinase 2): CIViC, COSMIC, JAX-CKB
- KEAP1 (kelch like ECH associated protein 1): JAX-CKB
- KIT (KIT proto-oncogene, receptor tyrosine kinase): JAX-CKB
- KRAS (KRas proto-oncogene, GTPase): CIViC
- MDM2 (MDM2 proto-oncogene): CIViC, JAX-CKB
- MDM4 (MDM4 regulator of p53): CIViC
- MET (MET proto-oncogene, receptor tyrosine kinase): CIViC
- MLH1 (mutL homolog 1): JAX-CKB
- MSH2 (mutS homolog 2): JAX-CKB
- MSH6 (mutS homolog 6): JAX-CKB
- NRAS (NRAS proto-oncogene, GTPase): JAX-CKB
- PBRM1 (polybromo 1): CIViC
- PDCD1 (programmed cell death 1): antibody, immunotherapy, inhibitor; ChEMBL, GuideToPharmacology, MyCancerGenome, TTD
- PDCD1LG2 (programmed cell death 1 ligand 2): CIViC
- PIK3CA (phosphatidylinositol-4,5-bisphosphate 3-kinase catalytic subunit alpha): JAX-CKB
- PMS2 (PMS1 homolog 2, mismatch repair system component): JAX-CKB
- POLD1 (DNA polymerase delta 1, catalytic subunit): JAX-CKB
- POLE (DNA polymerase epsilon, catalytic subunit): CIViC, JAX-CKB
- PTEN (phosphatase and tensin homolog): CIViC, JAX-CKB
- ROS1 (ROS proto-oncogene 1, receptor tyrosine kinase): JAX-CKB
- STK11 (serine/threonine kinase 11): CIViC, JAX-CKB
- TP53 (tumor protein p53): JAX-CKB
